# heme export

Organism: Danio rerio
Source: Gene Ontology annotations
Aspect: biological process
Evidence codes: IBA biological aspect of ancestor

The directed movement of heme out of a cell or organelle.

Genes annotated directly (2):
- flvcr1 (FLVCR choline and heme transporter 1): involved in, IBA
- flvcr2a (FLVCR choline and putative heme transporter 2a): involved in, IBA

Identifier: GO:0097037
Parent terms: is a heme transport
